Disease: autosomal dominant nonsyndromic hearing loss 25
Species: Homo sapiens
Database: GenCC gene-disease validity submissions
Identifier: MONDO:0011568

Genes (1):
- SLC17A8 (solute carrier family 17 member 8): limited (unknown, Labcorp Genetics (formerly Invitae)) PMID:11115382 PMID:18215623; strong (autosomal dominant, PanelApp Australia) PMID:18674745 PMID:26797701
